Transcription factor: NR1D2 (nuclear receptor subfamily 1 group D member 2)
Species: Homo sapiens
Database: ChEA3 tissue library, endocrine glands
Content: genes co-expressed with the factor in samples of this tissue

Co-expressed genes (300):
PER3, TP53TG5, NCOA3, ATP13A3, SP4, CTD-2010I16.1, RMND5A, FKBP15, RNF169, PRNP, LITAF, ZBTB26, COLEC10, GMEB2, BACH1, SYS1, CRY1, MID1, CREBRF, EPG5, RP11-697E23.1, TEAD1, MAFG, SPANXB1, LVRN,
MMP3, MAGEB1, IL13RA2, RP5-1049G16.4, FNIP1, CEP295NL, SGCZ, ITPRID2, RP11-294C11.8, CEBPB, LONRF2P1, AC093616.4, HIVEP1, RPS3P2, SQSTM1, RP11-294C11.7, ARL14EPL, OSBPL8, RP11-294C11.1, OR4Q1P, PDE7B, CSN1S1, GNPDA1, TFF2, CYP4A22,
AC171558.2, SPANXC, NAA11, MAGEC3, H1-6, TENT4A, CTD-2083E4.5, NR1D1, SLC6A15, ANKRD50, AC171558.3, RP11-95M15.2, OR4H6P, SPANXD, MPP3, GOLGA2P11, HAUS6P2, NUP98, PUM2, CTD-2287O16.3, KLHL21, NLRP10, MCTP1, AC091813.2, RP11-294C11.3,
RNF103, KDSR, DUSP3, AC073109.2, VAC14, PATL1, KLF7, CCDC144NL, TRIM33, LINC00431, AC171558.1, SMCR8, TSC22D2, TNRC18P1, OR11J2P, RP11-78F17.3, ALX1, POTEM, RP11-294C11.11, CPA4, C11orf87, IL20, PHF8, REST, TARDBPP1,
ST13P12, ZC3H11A, YTHDF1, SP1, ANKRD33, RFPL4A, AC005336.4, RP11-299H22.4, RP11-618P13.1, ALOXE3, RNASEH1P1, MYEOV, MAPK6, UBTD2, STX3, NIPAL4, CHD2, RP11-299H22.3, TIMP2, ZNF263, CENPIP1, FOXL1, RP11-397P13.6, HCG4B, KRT34,
DDX43P1, SRP72P2, NF1P6, ZFC3H1, SWAP70, OR4N4, MMP1, LIMA1, AL109923.1, SPATA25, ZNF280A, HCG4P7, CCT5P1, DKK1, ZSWIM6, GLIS3, CBLIF, UNC5D, MAT2A, RAB3B, TIGD2, HIVEP2, USP32, ZNF670, PTPRR,
CTAG2, OR11J5P, ZNF335, CNNM4, DKK3, RRAGC, ERBIN, LRRC37A15P, CYP4F11, RP11-983G14.5, MED1, MMP13, HNRNPA3P9, MAP3K9, BRWD3, LHX1, RPL18AP3, AC009303.3, RND3, TMBIM6, CEACAMP10, TMED7-TICAM2, RP11-651J20.1, CLDN14, DRC2,
RP11-341G5.2, MYSM1, SETP6, AP000350.6, CBX4, TMPRSS11F, PALM2AKAP2, RP11-193H5.2, SERTAD2, CCNT1, AMOTL2, ADNP2, RP11-496I2.5, AC004945.1, ZBTB33, GADD45B, ZBTB40, SPANXA1, SPANXA2, ZBTB43, PLPP4, IL24, SLFNL1, CSN2, CH17-260O16.1,
RP11-170N16.2, DNMT3B, ZFP91, ATF7IP, MAML2, CSN3, AC133644.3, PLEKHM1, FOLR3, OR11H3P, AC125232.1, RP11-551G24.2, AC092881.1, PRPF19P1, STATH, NFAT5, ANO3, RPS19P6, OR4F15, NAP1L4P1, PSG6, CDK5R1, RP11-278I4.1, CEP72, TSPYL6,
AC006355.3, DOK5, FAM186B, EPHB2, SPAG9, TRIM37, TRIO, EXOC8, NBPF19, AC139712.2, AC068491.3, SON, RP11-456J20.1, RP11-81B23.1, RP11-536L3.4, SNAPC1, RABGAP1, GLI3, CD164, IRS2, ZBED6, OTUD3, OR51A10P, TRIML1, NIPBL,
SPATA31C2, CBX5P1, ADORA2B, OR51J1, TRAPPC10, RP11-288C17.1, OR4N3P, MAGEB2, ADAM20P3, RNF103-CHMP3, RPL7P18, ULBP2, BCL2L11, ITPRIP, DIDO1, JMY, ZNF137P, UGT1A10, AMTN, GOLGA4, INO80, CWC22, SLC38A2, C12orf56, CELF1,
ZNF207, KCNK1, RP11-328C8.2, OR52D1, GULP1, SNAI1, BICD1, OR4F14P, OR51K1P, FAM168B, RP11-345K9.3, PHF2P2, OR7E100P, ZBTB6, GPR150, RBM12, SLC5A4, ZNF299P, RP11-69H14.9, CTU1, KLF7P1, UBR4, GTF2IP3, TEKT4, KANSL1
